Decreased Mean Corpuscular Hemoglobin Concentration (MP:0005642)
Mus musculus, Enrichr library KOMP2 Mouse Phenotypes 2022

Set type: genes associated with a phenotype
Resource: https://www.mousephenotype.org/

Genes (102):
Etaa1, Prkdc, Dkk3, Ttc39a, Snx8, Pigc, Exd1, Coq8b, Atp6v1b2, Sepsecs, Mmaa, Gnptg, Sack1g, Chd1, Slc9a5, Sdhb, Serpinf1, Ppie, Tmem129, Fbxl2, Tm2d1, Iqcj, Mkrn2, Gpr15, Rd3,
Stx2, Pate4, Ptpn12, Dnajc19, Slc29a1, Spryd3, Adarb1, Shprh, Olah, Pfdn6, Baz1a, Tmprss6, Gnl1, Abcg8, Pacsin2, Cep290, Tm9sf2, Wdr33, Wnt6, Prss8, Relch, Mospd1, Atp6v0d1, Atp11b, Ubn2,
Smg9, Itga8, Gas7, Uck2, Gpr146, Tomm40, Suv39h2, Lpin2, Fam234b, Myct1, Retreg3, Rnf10, Ppp2r5e, Glyr1, Cp, Hnrnpr, Prkab1, Abca6, Eif2b5, Hnrnph1, Cog6, Mmp11, Pxk, Ercc3, Wee1,
Rab40b, Acy3, Ceacam5, Ecrg4, Ap4e1, Tex2, Selenbp1, Hhip, Rhd, Il2ra, Cyp19a1, Abcb4, Rab11b, Usp12, Prpf40a, Pknox1, Med10, Usp32, Pex6, Strn4, Tmc8, Slc29a3, Ube2e1, Nefh, Klk5,
Rai14, Bcl2l15
